trigeminal nerve structural organization
Gallus gallus, Gene Ontology annotations

The process that contributes to the act of creating the structural organization of the oculomotor nerve. This process pertains to the physical shaping of a rudimentary structure. The trigeminal nerve is composed of three large branches. They are the ophthalmic (V1, sensory), maxillary (V2, sensory) and mandibular (V3, motor and sensory) branches. The sensory ophthalmic branch travels through the superior orbital fissure and passes through the orbit to reach the skin of the forehead and top of the head. The maxillary nerve contains sensory branches that reach the pterygopalatine fossa via the inferior orbital fissure (face, cheek and upper teeth) and pterygopalatine canal (soft and hard palate, nasal cavity and pharynx). The motor part of the mandibular branch is distributed to the muscles of mastication, the mylohyoid muscle and the anterior belly of the digastric. The mandibular nerve also innervates the tensor veli palatini and tensor tympani muscles. The sensory part of the mandibular nerve is composed of branches that carry general sensory information from the mucous membranes of the mouth and cheek, anterior two-thirds of the tongue, lower teeth, skin of the lower jaw, side of the head and scalp and meninges of the anterior and middle cranial fossae.

Identifier: GO:0021637
Synonyms: trigeminal nerve structural organisation
Parent terms: is a cranial nerve structural organization; part of trigeminal nerve morphogenesis
Child terms with annotated genes: trigeminal ganglion structural organization (1)
Aspect: biological process
Evidence codes: IEA electronic annotation

Genes annotated directly (1):
- PLXNA4 (plexin A4): involved in, IEA

Further genes annotated to more specific terms (1):
CDH2
